15982419-Table1
Homo sapiens, Harmonizome dataset GeneSigDB Published Gene Signatures

Study: PMID:15982419
Link: http://genesigdb.org/genesigdb/signaturedetail.jsp?signatureId=15982419-Table1
Set type: PubMedID
Association: gene-PubMedID associations by PubMedID of publication reporting gene signature
Measurement: association by data aggregation

Genes (37):
- PSG9 (pregnancy specific beta-1-glycoprotein 9)
- AVL9 (AVL9 cell migration associated)
- ALAS2 (5'-aminolevulinate synthase 2)
- TENT5C (terminal nucleotidyltransferase 5C)
- ANG (angiogenin)
- KIF23 (kinesin family member 23)
- WFDC2 (WAP four-disulfide core domain 2)
- KDSR (3-ketodihydrosphingosine reductase)
- TAF7 (TATA-box binding protein associated factor 7)
- HLA-DPA1 (major histocompatibility complex, class II, DP alpha 1)
- IL1R2 (interleukin 1 receptor type 2)
- PWWP2B (PWWP domain containing 2B)
- SLAMF8 (SLAM family member 8)
- PIP5K1B (phosphatidylinositol-4-phosphate 5-kinase type 1 beta)
- JAG1 (jagged canonical Notch ligand 1)
- TAGLN2 (transgelin 2)
- RAB25 (RAB25, member RAS oncogene family)
- PPP2CB (protein phosphatase 2 catalytic subunit beta)
- PELO (pelota mRNA surveillance and ribosome rescue factor)
- TMEM176A (transmembrane protein 176A)
- GPR161 (G protein-coupled receptor 161)
- DCN (decorin)
- ZC3H18 (zinc finger CCCH-type containing 18)
- NUP98 (nucleoporin 98 and 96 precursor)
- DPP6 (dipeptidyl peptidase like 6)
- NEDD8 (NEDD8 ubiquitin like modifier)
- CDKN1A (cyclin dependent kinase inhibitor 1A)
- XBP1 (X-box binding protein 1)
- CDC42 (cell division cycle 42)
- CLP1 (cleavage factor polyribonucleotide kinase subunit 1)
- MTCH2 (mitochondrial carrier 2)
- ZMYND11 (zinc finger MYND-type containing 11)
- TMTC1 (transmembrane O-mannosyltransferase targeting cadherins 1)
- PACRGL (parkin coregulated like)
- ARHGDIA (Rho GDP dissociation inhibitor alpha)
- CAMKV (CaM kinase like vesicle associated)
- VRK3 (VRK serine/threonine kinase 3)
